G protein coupled receptor 87 (GPR87)
Therapeutic Target Database, literature-reported target

Gene: GPR87
Synonyms: GPR87; G-protein coupled receptor 95; G-protein coupled receptor 87
Class: GPCR rhodopsin
Function: Receptor for lysophosphatidic acid (LPA). Necessary for p53/TP53-dependent survival in response to DNA damage.

Drugs by highest clinical status
Investigative: Ki16425 (antagonist); dioctanoylglycerol pyrophosphate (antagonist); LPA (agonist)
